Organism: Homo sapiens
Source: Enrichr library Rummagene signatures
Set type: gene sets mined from supplementary tables of open-access papers
Resource: https://rummagene.com/

Labelled down (503):
ABCA9 ACAD10 ACADSB ACSF3 ACSL5 ADAM9 ADIPOR1 ADRB2 AFTPH AHR ALCAM AMIGO2 AMY1A AMY1B AMY1C AMY2A AMY2B ANK3 ANKEF1 AOC3 APOBEC3B APOBEC3D APOBEC3F APOBEC3G APOBEC3H
APOL1 APOL2 APOL3 APOL4 APOL6 ARID3B ARL6IP5 ASAH1 ASAH2 ASXL3 ATF3 ATP10A ATP8B2 ATP8B3 B2M B3GNT2 B3GNT7 B4GALT1 BATF2 BCL2A1 BCL2L13 BCOR BET1 BIRC3 BLZF1
BMF BST2 BTC C1GALT1C1 C1R C1S CADM1 CAMK2D CAP2 CARD19 CARD6 CASP1 CASP3 CASP4 CASP5 CBFB CBX4 CCL2 CCL20 CCL5 CCL8 CCNA1 CCND1 CCNYL1 CCNYL2
CCNYL3 CCSER1 CD274 CD2AP CD44 CD47 CD69 CD83 CDKN3 CEACAM1 CEACAM5 CEACAM6 CEACAM7 CEBPG CELF4 CENPQ CEP162 CFB CFI CHKB CHRFAM7A CHRNA7 CLCN6 CLDN14 CLEC2D
CMPK2 CMTM1 CNDP2 COA5 COL17A1 COQ10A CPEB2 CPEB3 CPED1 CPNE4 CSF1 CSF2 CSF2RB CSF3 CSGALNACT2 CSRP2 CST3 CTRL CTSS CX3CL1 CXCL1 CXCL10 CXCL11 CXCL2 CXCL3
CXCL5 CXCL6 CXXC5 CYLD CYP2J2 CYP4V2 DCLK3 DCP1A DCPH1 DDR1 DDX60 DENND2B DERL3 DLL1 DOCK11 DSP DTX3L EBF4 EFCAB14 EGFLAM EGR1 ELAVL2 EMC2 EPHB1 EPSTI1
ESM1 ESPN FANCF FAT1 FBXL13 FBXL17 FCHO2 FER1L6 FERMT1 FOXO3 FOXP1 FRMD3 FST FZD5 FZD6 FZD8 GABRE GADD45A GALNT14 GANC GARIN1A GBP1 GBP2 GBP3 GBP5
GCA GCC1 GCH1 GCNT2 GCNT4 GEM GFPT1 GFPT2 GLB1L GLIS3 GMPR GOLM1 GPNMB GPR180 GPRC5A GRAMD1C GRAMD2B GRAP GRAPL GREM1 GTF2B HAGHL HDAC6 HDAC9 HERC6
HHEX HIPK3 HIVEP2 HR ICAM1 IDO1 IDS IFI27 IFI27L1 IFI27L2 IFI35 IFI44 IFIH1 IFIT1 IFIT1B IFIT2 IFIT3 IFITM1 IFITM2 IFITM3 IFRD1 IL11RA IL15RA IL1A IL1B
IL1R1 IL36G IL6 IL7R IRF1 IRF2 IRF5 IRF8 ISG15 ISG20 ITGAV JAK1 KBTBD8 KCNT2 KLF11 KLF5 KLHL28 KYNU L2HGDH LAMA3 LAMC2 LAMP3 LAP3 LEPROT LGALS3BP
LGALS8 LGALS9 LGALS9B LGALS9C LGMN LIFR LITAF LMO2 LRBA LRCH1 LRCH2 LY6E MAFA MAP1LC3B MAP1LC3B2 MAP9 MBP MCTP2 MDC1 MEGF11 MEI1 METTL4 MLKL MOV10 MPP2
MSL3 MSX1 MTA2 MTMR11 MX1 MX2 MYB MYLK N4BP1 NBN NCOA7 NEB NEMP1 NFKBIA NID1 NKAIN1 NLRC4 NLRC5 NMI NOMO1 NOMO2 NOMO3 NQO1 NSUN2 NSUN5
NSUN5P2 NSUN7 NUAK1 NUAK2 OASL OPTN P2RX4 P2RX7 PABIR1 PARP14 PARP4 PATJ PCDH17 PCGF5 PCSK6 PDCD1LG2 PDZD2 PGM2 PHLPP2 PI4K2B PLA2G4A PLAAT3 PLAU PLCD3 PLEKHA4
PLEKHH2 PLEKHM3 PLIN2 PLSCR1 PMAIP1 PNPT1 POP1 POPDC1 PPIL6 PPM1K PPP2R1B PPP2R3A PRKAG2 PROX1 PRR5L PSG1 PSG3 PSG4 PSG6 PSG7 PSG8 PSG9 PTGFR PTK2B PTPN4
PTPRR PURG R3HDM2 RAB11FIP1 RAB3GAP1 RANBP6 RASGRP3 RASSF3 RET RGS16 RGS20 RICTOR RIGI RIPK2 RNF114 RNF19B RNF213 RPIA RRAD RRAGC RSAD2 RTP4 RUNX3 S100A10 S100A4
SAMD9L SAMHD1 SAT1 SATB1 SCARB2 SDC4 SEC24A SEC61G SELE SELENOS SEMA4D SERPINB1 SERPINB2 SERPINB9 SERPINE2 SETX SHTN1 SIX4 SLC25A28 SLC25A30 SLC35A1 SLC39A11 SLC41A2 SLC7A2 SLFN12
SLFN12L SLK SNRPB2 SOCS1 SOCS5 SOD2 SP110 SP6 SPATA6L SPRY2 SPX STARD5 STAT1 STAT2 STAT4 STK4 STX11 SULF1 SWT1 SYBU SYNPO2 TAB2 TAP1 TBCE TBX15
TCEA1 TCEAL7 TDRD7 TEC TENT5A THEMIS2 THSD1 TIMP3 TIPARP TLN1 TLR3 TMED2 TMEM106A TMEM140 TMEM62 TMEM9B TMX1 TNC TNFAIP3 TNFAIP6 TNFRSF21 TNFRSF9 TNFSF10 TNFSF13 TNFSF13B
TNFSF15 TNFSF18 TNIP1 TNIP3 TNKS2 TNNT1 TPBG TRAF1 TRAFD1 TRAPPC6B TRIM14 TRIM21 TRIM35 TRIM38 TRIM69 TRIM9 TRO TSG101 TSNAXIP1 TTLL6 TXK TXNRD1 TYMP UBA7 UBD
UBE2L6 UGCG UXS1 VBP1 VCAM1 VCPIP1 VPS13C WARS1 WDFY1 WTAP XAF1 XRN1 XYLT2 YAE1 YOD1 ZC3H12C ZC3HAV1 ZDBF2 ZDHHC2 ZEB2 ZFP36L2 ZNF707 ZNFX1 ZNG1A ZNG1B
ZNG1C ZNG1E ZNG1F

Gene set: PMC7205785-JCMM-24-4981-s006.xlsx-down siWTAP Vs siNC-siWTAP Vs siNC Down-Regulated Genes
Study: PMC7205785
